Organism: Homo sapiens
Source: Enrichr library Rare Diseases AutoRIF ARCHS4 Predictions
Set type: genes associated with a disease
Resource: https://amp.pharm.mssm.edu/geneshot/

Genes (200):
ABRA, AC013461.1, ACADVL, ACO2, ACTA1, ACTN2, ACTN3, ADPRHL1, ADSS1, AGL, ALPK3, AMPD1, ANKRD2, ANKRD23, APOBEC2, ART1, ASB10, ASB2, ATP2A1, ATP2A2, BIN1, BTBD1, C10orf71, CA3, CACNA1S,
CACNG1, CALML6, CAND2, CASQ1, CAVIN4, CH17-472G23.4, CKM, CKMT2, CLIC5, CLUH, CMYA5, COQ8A, CORO6, COX6A2, CRAT, CSRP3, DCAF6, DES, DHRS7C, DLST, DNASE1L1, DUSP13B, DUSP29, DUSP3, EHBP1L1,
ENO3, ESRRA, FBP2, FBXO40, FHL1, FHL3, FHOD1, FITM1, FLII, FOXO4, FXYD1, FYCO1, GPD1L, GYS1, HHATL, HJV, HRC, HSPB6, HSPB8, ILRUN, JPH2, KCNJ12, KIF13A, KIF1C, KLHL31,
KLHL38, KLHL40, KLHL41, LDB3, LDHD, LMOD2, LRRC14B, LRRC20, LRRC39, MAP4, MAPKAPK2, MB, MFN2, MYADML2, MYBPC1, MYBPC2, MYF6, MYH1, MYH2, MYH7, MYL1, MYL3, MYLK2, MYO18A, MYO18B,
MYOM1, MYOM2, MYOM3, MYOT, MYOZ1, MYOZ3, MYPN, NEB, NFE2L1, NOP9, NRAP, NT5C1A, NUCB1, OBSCN, OGDH, OPTN, PACSIN3, PDE4DIP, PDLIM3, PEBP4, PERM1, PFKFB1, PFKM, PGAM2, PGM1,
PHKA1, PLEKHM2, PLPP7, PPDPFL, PPP1R3A, PPP1R3C, PRKACA, PRKAG3, PROB1, PTP4A3, PYGM, RAD23A, RBM24, RHOQ, RP11-766F14.2, RPL3L, RPL7P3, RTN2, RYR1, SCN4A, SEMA6C, SGCA, SGCG, SH3BGR, SHISA4,
SLC25A4, SLC41A1, SLN, SMCO1, SMPX, SMTNL1, SMTNL2, SMYD1, SNTA1, SPEG, SRL, STAC3, STBD1, STYXL2, SVIL, SYNM, SYNPO, SYPL2, TAOK2, TCAP, TCEA3, TMEM38A, TMEM52, TMOD4, TNNC1,
TNNC2, TNNI2, TNNT1, TNNT3, TPM2, TRDN, TRIM54, TRIM63, TRIP10, TTN, TXLNB, UCP3, UNC45B, USP13, USP19, VGLL2, WDTC1, WI2-1896O14.1, XIRP1, XIRP2, YBX3, YIPF7, ZBTB47, ZDHHC5, ZNF865

Gene list: Cytoplasmic body myopathy
